Organism: Homo sapiens
Source: CellMarker 2.0
Tissue: Brain
Condition: Melanoma

Marker genes (1):
- CD3: experiment (PMID 34691054)

Cell type: T cell, Brain, Melanoma
Cell Ontology: CL:0000084
Papers: CD11c+CD163+ Cells and Signal Transducer and Activator of Transcription 3 (STAT3) Expression Are Common in Melanoma Leptomeningeal Disease. Frontiers in immunology 2021 (PMID 34691054)
